AVE-8063
Homo sapiens, Probes & Drugs

Targets (15):
- TUBA1A (tubulin alpha 1a): biochemical pActivity 5.66; cellular pActivity 5.19
- TUBA1B (tubulin alpha 1b): biochemical pActivity 5.66; cellular pActivity 5.19
- TUBA1C (tubulin alpha 1c): biochemical pActivity 5.66; cellular pActivity 5.19
- TUBA3C (tubulin alpha 3c): biochemical pActivity 5.66; cellular pActivity 5.19
- TUBA3E (tubulin alpha 3e): biochemical pActivity 5.66; cellular pActivity 5.19
- TUBA4A (tubulin alpha 4a): biochemical pActivity 5.66; cellular pActivity 5.19
- TUBB (tubulin beta class I): biochemical pActivity 5.66; cellular pActivity 5.19
- TUBB1 (tubulin beta 1 class VI): biochemical pActivity 5.66; cellular pActivity 5.19
- TUBB2A (tubulin beta 2A class IIa): biochemical pActivity 5.66; cellular pActivity 5.19
- TUBB2B (tubulin beta 2B class IIb): biochemical pActivity 5.96
- TUBB3 (tubulin beta 3 class III): biochemical pActivity 5.66; cellular pActivity 5.19
- TUBB4A (tubulin beta 4A class IVa): biochemical pActivity 5.66; cellular pActivity 5.19
- TUBB4B (tubulin beta 4B class IVb): biochemical pActivity 5.66; cellular pActivity 5.19
- TUBB6 (tubulin beta 6 class V): biochemical pActivity 5.66; cellular pActivity 5.19
- TUBB8 (tubulin beta 8 class VIII): biochemical pActivity 5.66; cellular pActivity 5.19
